Disease: Van der Woude Syndrome 2
Species: Rattus norvegicus
Database: Rat Genome Database disease ontology annotations
Identifier: DOID:9008934
Synonyms: GRHL3-RELATED CONDITION; VWS2
Parent terms: is a Van der Woude syndrome
Evidence codes: ISO sequence orthology

Genes annotated directly (2):
- Cfap57 (cilia and flagella associated protein 57): ISO from ClinVar PMID:25741868
- Grhl3 (grainyhead-like transcription factor 3): ISO from CTD; ISO from OMIM; ISO from ClinVar PMID:16199547
